Organism: Homo sapiens
Source: DisGeNET, all sources
Class: Mental or Behavioral Dysfunction

Score 0.3 or more (2):
DRD4, S100B

Score below 0.1, mostly text-mined (25):
- OSR1 (odd-skipped related transcription factor 1)
- SLC6A4 (solute carrier family 6 member 4)
- MAOA (monoamine oxidase A)
- SNAP25 (synaptosome associated protein 25)
- COMT (catechol-O-methyltransferase)
- DRD5 (dopamine receptor D5)
- SLC6A3 (solute carrier family 6 member 3)
- BDNF (brain derived neurotrophic factor)
- DRD2 (dopamine receptor D2)
- ENPEP (glutamyl aminopeptidase)
- NR3C1 (nuclear receptor subfamily 3 group C member 1)
- INS (insulin)
- KRT7 (keratin 7)
- MAOB (monoamine oxidase B)
- OXTR (oxytocin receptor)
- SYT1 (synaptotagmin 1)
- TAL1 (TAL bHLH transcription factor 1, erythroid differentiation factor)
- TCN1 (transcobalamin 1)
- WASF2 (WASP family member 2)
- SMC2 (structural maintenance of chromosomes 2)
- SCLY (selenocysteine lyase)
- LXN (latexin)
- TPH2 (tryptophan hydroxylase 2)
- LINC01194 (long independently transcribed non-coding RNA 1194)
- LOC110806262

Disease: Oppositional Defiant Disorder
UMLS: C0029121
